# REL (REL proto-oncogene, NF-kB subunit) (part 1 of 4)

Organism: Homo sapiens
Source: GTRD 20.06
Method: at least one ChIP-seq meta-cluster of the factor in the promoter, -1000 to +100 bp from the transcription start site

Bound genes (12257):
A1BG, A1BG-AS1, AAAS, AACS, AAGAB, AAK1, AAMDC, AAMP, AANAT, AAR2, AARS2, AASDH, AASS, AATF, ABCA1, ABCA11P, ABCA15P, ABCA17P, ABCA5, ABCA6, ABCA7, ABCA8, ABCB10, ABCB4, ABCB6,
ABCB8, ABCB9, ABCC1, ABCC10, ABCC4, ABCC5, ABCD2, ABCD3, ABCE1, ABCF1, ABCF2, ABCG1, ABHD10, ABHD11, ABHD12, ABHD13, ABHD14A, ABHD14A-ACY1, ABHD14B, ABHD16A, ABHD17B, ABHD18, ABHD2, ABHD3, ABHD5,
ABHD6, ABHD8, ABI1, ABI2, ABI3, ABITRAM, ABL1, ABL2, ABR, ABRAXAS1, ABT1, ABTB1, AC001226.1, AC002310.2, AC002456.1, AC002470.1, AC003102.1, AC003991.1, AC004156.1, AC004771.3, AC004803.1, AC004825.2, AC004837.3, AC004839.2, AC005229.4,
AC005288.1, AC005332.4, AC005520.5, AC005523.1, AC005537.1, AC005540.1, AC005606.1, AC005606.2, AC005614.1, AC005625.1, AC005696.1, AC005757.1, AC005786.2, AC005841.1, AC006058.3, AC006116.5, AC006213.2, AC006449.6, AC006450.1, AC006487.2, AC007250.1, AC007405.3, AC007610.2, AC007656.2, AC007686.3,
AC007731.3, AC007834.1, AC007881.3, AC007950.2, AC008280.3, AC008403.3, AC008443.4, AC008507.2, AC008543.5, AC008572.1, AC008608.2, AC008667.3, AC008667.4, AC008686.1, AC008735.2, AC008750.5, AC008763.1, AC008764.6, AC008764.7, AC008875.1, AC008897.2, AC009086.2, AC009118.2, AC009120.2, AC009126.1,
AC009133.4, AC009163.7, AC009309.1, AC009403.2, AC009522.1, AC009560.1, AC009630.2, AC009686.1, AC009812.1, AC010198.1, AC010205.1, AC010271.2, AC010319.3, AC010325.2, AC010327.5, AC010336.1, AC010451.2, AC010487.3, AC010504.1, AC010632.1, AC010654.1, AC010761.2, AC010761.5, AC010883.1, AC010980.1,
AC011445.2, AC011450.1, AC011455.1, AC011466.1, AC011498.1, AC011731.1, AC011840.3, AC012313.7, AC012358.3, AC012368.1, AC012485.1, AC012507.3, AC012508.2, AC012615.1, AC013394.1, AC013565.3, AC013726.1, AC015795.1, AC015802.4, AC015849.2, AC015853.1, AC015853.2, AC015871.4, AC015912.3, AC016257.1,
AC016405.2, AC016700.3, AC016738.1, AC016745.2, AC016773.1, AC016876.3, AC017083.1, AC017104.1, AC018450.1, AC018607.1, AC018653.1, AC018653.3, AC018926.2, AC020659.2, AC020765.2, AC020910.5, AC021016.3, AC021188.1, AC021678.2, AC022098.4, AC022146.2, AC022182.1, AC022201.2, AC022364.1, AC022784.3,
AC022784.6, AC023509.3, AC024267.6, AC024575.1, AC025162.2, AC025262.1, AC025287.2, AC025423.4, AC025766.1, AC026191.1, AC026202.2, AC026458.2, AC026471.1, AC026691.1, AC027644.3, AC034102.3, AC034102.6, AC044849.1, AC048341.2, AC051619.6, AC051619.8, AC053503.5, AC064807.3, AC064836.3, AC067750.1,
AC067930.1, AC068196.1, AC068205.2, AC068295.1, AC068473.5, AC068580.1, AC068724.1, AC068790.6, AC068898.1, AC069148.1, AC069185.1, AC069213.1, AC073046.1, AC073263.2, AC073314.1, AC073389.1, AC073508.3, AC073842.2, AC074032.1, AC074044.1, AC074050.2, AC074212.1, AC074286.1, AC078789.1, AC078846.1,
AC079171.1, AC079305.1, AC079305.3, AC079447.1, AC079610.1, AC080013.5, AC083843.2, AC083880.1, AC084082.1, AC084125.1, AC084809.1, AC087239.1, AC087289.2, AC087388.1, AC087500.2, AC087623.2, AC087752.3, AC089998.4, AC090115.1, AC090360.1, AC090527.3, AC090572.3, AC090587.2, AC090607.5, AC090617.1,
AC090826.2, AC090844.2, AC091212.1, AC091271.1, AC092117.1, AC092120.1, AC092279.1, AC092295.1, AC092720.1, AC092747.1, AC092839.2, AC092944.1, AC093010.2, AC093152.1, AC093249.2, AC093484.2, AC093503.1, AC093512.1, AC093802.2, AC093916.1, AC097372.1, AC097478.2, AC098850.2, AC098934.4, AC099524.1,
AC099541.1, AC099811.5, AC100778.2, AC100778.3, AC100793.2, AC100835.1, AC103591.3, AC103703.1, AC103724.3, AC103810.5, AC104123.1, AC104187.1, AC104389.5, AC104472.1, AC104662.2, AC104695.4, AC105020.6, AC105105.1, AC105137.2, AC105935.1, AC106028.2, AC106739.1, AC106874.1, AC108058.1, AC108463.2,
AC110285.6, AC110769.2, AC112220.2, AC112907.1, AC112907.3, AC113615.1, AC114271.1, AC114488.3, AC114956.1, AC114956.3, AC115618.1, AC116025.2, AC116036.2, AC117394.2, AC117473.1, AC118553.1, AC120024.1, AC120498.9, AC121338.2, AC121761.2, AC122688.2, AC125494.1, AC126696.1, AC127002.2, AC127496.5,
AC128687.2, AC130343.2, AC132872.1, AC132872.2, AC133550.3, AC133552.5, AC134043.2, AC134349.1, AC134682.1, AC134772.1, AC135048.3, AC135050.5, AC135178.4, AC135782.2, AC137590.2, AC137630.3, AC138123.1, AC138207.4, AC139530.1, AC142472.1, AC145207.2, AC145285.3, AC145285.6, AC211476.2, AC233992.3,
AC242426.2, AC242426.3, AC243571.2, AC243585.2, AC243960.1, AC244034.2, AC245014.3, AC245052.1, ACAA1, ACAA2, ACACA, ACAD10, ACAD11, ACAD8, ACAD9, ACADM, ACADS, ACADVL, ACAP2, ACAP3, ACAT1, ACBD3, ACBD5, ACBD7, ACCS,
ACE, ACER2, ACER3, ACHE, ACIN1, ACKR2, ACKR3, ACLY, ACO1, ACO2, ACOT11, ACOT13, ACOT7, ACOT8, ACOX1, ACOX3, ACOXL, ACOXL-AS1, ACP2, ACP6, ACSF3, ACSL3, ACSL5, ACSS1, ACTA2,
ACTB, ACTG1, ACTL10, ACTMAP, ACTN1, ACTN3, ACTN4, ACTR10, ACTR1B, ACTR2, ACTR3, ACTR3C, ACTR6, ACTR8, ACTRT3, ACVR1, ACVR1B, ACVR2A, ACVR2B-AS1, ACYP1, ACYP2, AD000671.3, ADA, ADA2, ADAM10,
ADAM15, ADAM17, ADAM22, ADAM8, ADAM9, ADAMTS13, ADAMTS6, ADAMTS7, ADAMTS7P4, ADAMTSL5, ADAP1, ADAR, ADARB2, ADAT1, ADAT2, ADAT3, ADCK1, ADCK2, ADCK5, ADCY7, ADD1, ADD2, ADD3, ADD3-AS1, ADGRD1,
ADGRE3, ADGRE5, ADGRF3, ADGRG1, ADGRL1-AS1, ADGRV1, ADH5, ADHFE1, ADI1, ADIPOR2, ADISSP, ADK, ADNP, ADO, ADORA2A, ADPGK, ADPRM, ADRA2B, ADSL, AEBP2, AEN, AF111167.1, AF127936.1, AF129075.2, AF213884.3,
AFDN, AFF1, AFF4, AFF4-DT, AFG1L, AFG2B, AFG3L1P, AFG3L2, AFMID, AFTPH, AGA, AGAP2, AGBL2, AGBL3, AGBL5, AGFG1, AGK, AGK-DT, AGL, AGO2, AGO3, AGPAT1, AGPAT2, AGPAT3, AGPAT4,
AGPAT5, AGRN, AGTPBP1, AHCTF1, AHCY, AHCYL1, AHCYL2, AHI1, AHI1-DT, AHNAK, AHSA1, AHSA2P, AIDA, AIG1, AIM2, AIMP1, AIMP2, AIP, AIRIM, AK2, AK3, AK4, AK6, AK7, AK9,
AKAP1, AKAP1-DT, AKAP10, AKAP11, AKAP13, AKAP17A, AKAP19, AKAP2, AKAP3, AKAP5, AKAP8, AKIP1, AKIRIN1, AKIRIN2, AKNA, AKR1A1, AKR1B1, AKR1B15, AKR7A2, AKT1, AKT1S1, AKT2, AKT3, AKTIP, AL008635.1,
AL020997.2, AL021878.2, AL022313.2, AL023803.3, AL023806.1, AL023881.1, AL031123.2, AL031432.3, AL031665.2, AL031733.2, AL031848.2, AL033528.2, AL034548.1, AL035427.1, AL035701.1, AL049541.1, AL049597.2, AL049780.2, AL049796.1, AL078612.1, AL080276.2, AL109614.1, AL109811.4, AL109945.1, AL109976.1,
AL118558.3, AL121672.1, AL121759.1, AL121845.4, AL121906.1, AL121944.1, AL122023.1, AL132642.1, AL132801.1, AL133268.3, AL133551.1, AL135905.1, AL136172.1, AL136301.1, AL136309.4, AL136361.1, AL136368.1, AL136982.7, AL137009.1, AL137026.1, AL137060.3, AL137802.2, AL137856.1, AL138762.1, AL138831.1,
AL138831.2, AL138966.2, AL139099.4, AL139246.5, AL139286.2, AL139288.1, AL139412.1, AL139424.1, AL157400.5, AL157813.1, AL158152.2, AL158207.2, AL158211.3, AL158817.1, AL158825.2, AL158832.1, AL158835.2, AL160004.1, AL160286.3, AL160291.1, AL160313.1, AL161729.2, AL161756.1, AL161937.1, AL162231.2,
AL162258.2, AL162311.3, AL162741.1, AL353622.2, AL353708.1, AL353708.3, AL353771.1, AL353801.3, AL354707.1, AL354892.1, AL354919.2, AL355001.2, AL355075.4, AL355076.2, AL355490.2, AL356019.1, AL356441.1, AL356488.2, AL357033.3, AL357314.1, AL358472.4, AL358933.1, AL359710.1, AL359711.2, AL359878.1,
AL360012.1, AL360270.3, AL365273.1, AL365295.1, AL391069.3, AL391262.1, AL392046.1, AL392172.1, AL442128.2, AL445248.1, AL445645.1, AL449423.1, AL450344.1, AL450344.3, AL450468.2, AL451085.1, AL512604.3, AL512625.2, AL513211.1, AL513320.1, AL513327.3, AL513412.1, AL590714.1, AL590787.1, AL591222.1,
AL592166.1, AL592494.2, AL596094.1, AL627171.1, AL645608.1, AL645608.8, AL645941.1, AL645941.3, AL662844.4, AL662884.1, AL663074.1, AL691403.2, AL691432.2, AL731577.2, AL732314.6, AL929288.1, ALAD, ALAS1, ALDH16A1, ALDH1A2, ALDH1A3, ALDH1B1, ALDH3A2, ALDH4A1, ALDH6A1,
ALDH7A1, ALDOA, ALG1, ALG10, ALG10B, ALG11, ALG12, ALG13, ALG14, ALG1L10P, ALG2, ALG3, ALG5, ALG6, ALG8, ALG9, ALKBH1, ALKBH2, ALKBH3, ALKBH4, ALKBH5, ALKBH6, ALKBH7, ALKBH8, ALMS1,
ALOX12B, ALOX5, ALOXE3, ALPK1, ALS2, ALYREF, AMACR, AMBRA1, AMD1, AMDHD1, AMDHD2, AMER1, AMIGO3, AMN1, AMN1-AS1, AMPD2, AMPD3, AMZ2, AMZ2P1, ANAPC1, ANAPC10, ANAPC11, ANAPC13, ANAPC15, ANAPC16,
ANAPC2, ANAPC4, ANAPC5, ANAPC7, ANG, ANGEL1, ANGEL2, ANGPTL6, ANK2, ANKAR, ANKEF1, ANKFY1, ANKH, ANKHD1, ANKHD1-DT, ANKHD1-EIF4EBP3, ANKIB1, ANKLE1, ANKLE2, ANKMY1, ANKMY2, ANKRA2, ANKRD10, ANKRD11, ANKRD12,
ANKRD13A, ANKRD13C, ANKRD13C-DT, ANKRD13D, ANKRD16, ANKRD17, ANKRD17-DT, ANKRD20A3P, ANKRD20A5P, ANKRD23, ANKRD24, ANKRD26, ANKRD27, ANKRD31, ANKRD33B, ANKRD34A, ANKRD36, ANKRD36C, ANKRD37, ANKRD39, ANKRD40, ANKRD42, ANKRD42-DT, ANKRD44, ANKRD46,
ANKRD52, ANKRD54, ANKRD55-AS1, ANKRD65, ANKRD9, ANKS1A, ANKS3, ANKS6, ANKZF1, ANLN, ANO10, ANO6, ANO7, ANO9, ANP32B, ANP32E, ANTKMT, ANTXR2, ANXA11, ANXA2, ANXA2R, ANXA2R-AS1, ANXA4, ANXA5, ANXA6,
AOPEP, AP000347.2, AP000350.5, AP000355.1, AP000640.1, AP000757.2, AP000769.2, AP000781.1, AP000892.1, AP000894.4, AP000911.1, AP000936.1, AP001046.1, AP001062.2, AP001107.3, AP001160.2, AP001160.3, AP001178.1, AP001180.2, AP001189.5, AP001267.1, AP001269.4, AP001412.1, AP001432.1, AP001437.1,
AP001469.3, AP002358.1, AP002433.1, AP002856.3, AP003068.1, AP003419.2, AP003717.1, AP004609.3, AP005329.3, AP006287.2, AP1B1, AP1G1, AP1G2, AP1S1, AP1S2, AP1S3, AP2A1, AP2A2, AP2B1, AP2M1, AP2S1, AP3B1, AP3M2, AP3S1, AP3S2,
AP4E1, AP4M1, AP4S1, AP5M1, AP5S1, AP5Z1, APAF1, APBA3, APBB1, APBB1IP, APBB2, APBB3, APC, APEH, APELA, APEX1, APEX2, APH1A, APH1B, APIP, APLF, APLP2, APMAP, APOBEC3B, APOBEC3G,
APOBEC3H, APOBR, APOL1, APOL3, APOLD1, APOM, APOOL, APPBP2, APPL1, APPL2, APRT, APTR, APTX, AQP11, AQP3, AQR, ARAF, ARAP1, ARAP2-AS1, ARB2A, ARCN1, AREG, AREL1, ARF1, ARF3,
ARF4, ARF5, ARF6, ARFGAP1, ARFGAP2, ARFGEF1-DT, ARFGEF2, ARFIP1, ARFRP1, ARGLU1, ARHGAP11B-DT, ARHGAP12, ARHGAP15, ARHGAP17, ARHGAP18, ARHGAP21, ARHGAP24, ARHGAP25, ARHGAP26, ARHGAP30, ARHGAP31-AS1, ARHGAP33, ARHGAP4, ARHGAP42, ARHGAP42-AS1,
ARHGAP44, ARHGAP45, ARHGAP5, ARHGAP9, ARHGDIA, ARHGDIB, ARHGEF1, ARHGEF12, ARHGEF17, ARHGEF18, ARHGEF19, ARHGEF2, ARHGEF2-AS2, ARHGEF25, ARHGEF3, ARHGEF37, ARHGEF39, ARHGEF7, ARHGEF9, ARID1A, ARID1B, ARID2, ARID3B, ARID4A, ARID4B,
ARID5A, ARID5B, ARIH1, ARIH2, ARIH2OS, ARK2N, ARL10, ARL11, ARL14EP, ARL15, ARL16, ARL2, ARL2-SNX15, ARL2BP, ARL2BPP10, ARL3, ARL5A, ARL5B, ARL6, ARL6IP1, ARL6IP4, ARL6IP5, ARL6IP6, ARL8A, ARL8B,
ARMC1, ARMC2, ARMC5, ARMC6, ARMC7, ARMC9, ARMCX2, ARMCX3, ARMCX4, ARMCX5, ARMCX5-GPRASP2, ARMH1, ARMH3, ARMH4, ARNT, ARPC1A, ARPC1B, ARPC2, ARPC3, ARPC4, ARPC4-TTLL3, ARPC5, ARPC5L, ARPP19, ARRB1,
ARRB2, ARRDC1, ARRDC1-AS1, ARRDC2, ARRDC3, ARRDC3-AS1, ARSA, ARSG, ARSK, ASAH1, ASAH2B, ASAP1, ASB1, ASB6, ASB7, ASB8, ASCC1, ASCC2, ASCC3, ASF1A, ASF1B, ASH1L, ASH2L, ASL, ASNSD1,
ASPH, ASPHD2, ASPM, ASPSCR1, ASRGL1, ASTE1, ASTL, ASTN2, ASXL1, ASXL2, ATAD1, ATAD2, ATAD2B, ATAD3A, ATAD3B, ATAD3C, ATAD5, ATE1, ATF1, ATF2, ATF3, ATF4, ATF5, ATF6, ATF6-DT,
ATF6B, ATF7, ATF7-NPFF, ATF7IP, ATF7IP2, ATG10, ATG101, ATG12, ATG13, ATG14, ATG16L1, ATG16L2, ATG2A, ATG3, ATG4B, ATG4C, ATG4D, ATG5, ATG7, ATG9A, ATIC, ATL1, ATL2, ATM, ATMIN,
ATN1, ATOSA, ATOSB, ATOX1, ATP10D, ATP11B, ATP11C, ATP13A1, ATP13A3, ATP13A4, ATP1A1-AS1, ATP1B1, ATP1B3, ATP23, ATP2A1, ATP2A1-AS1, ATP2A2, ATP2A3, ATP2B1, ATP2B1-AS1, ATP2C1, ATP5F1A, ATP5F1B, ATP5F1C, ATP5F1D,
ATP5F1E, ATP5IF1, ATP5MC1, ATP5MC2, ATP5MC3, ATP5ME, ATP5MF, ATP5MF-PTCD1, ATP5MFP1, ATP5MG, ATP5MJ, ATP5PB, ATP5PF, ATP5PO, ATP6AP1, ATP6AP1-DT, ATP6AP2, ATP6V0A1, ATP6V0A2, ATP6V0B, ATP6V0C, ATP6V0CP3, ATP6V0D1, ATP6V0D1-DT, ATP6V0E1,
ATP6V0E2, ATP6V1A, ATP6V1B2, ATP6V1C1, ATP6V1D, ATP6V1E1, ATP6V1E2, ATP6V1F, ATP6V1G1, ATP6V1H, ATP7A, ATP7B, ATP8A1, ATP8B1-AS1, ATP8B2, ATP8B3, ATP9B, ATPAF2, ATPSCKMT, ATR, ATRAID, ATRN, ATRX, ATXN1, ATXN10,
ATXN1L, ATXN2, ATXN2L, ATXN3, ATXN7, ATXN7L3, ATXN7L3-AS1, AUNIP, AUP1, AURKA, AURKAIP1, AURKB, AUTS2, AVL9, AXDND1, AXIN1, AZI2, AZIN1, AZIN2, B2M, B3GALNT2, B3GALT4, B3GALT6, B3GALT9, B3GAT1,
B3GNT2, B4GALNT1, B4GALT3, B4GALT4, B4GALT5, B4GALT6, B4GALT7, B4GAT1, B4GAT1-DT, B9D1, B9D2, BABAM1, BABAM2, BACC1, BACH2, BAD, BAG2, BAG3, BAG4, BAG5, BAG6, BAHD1, BAIAP2, BAIAP2-DT, BAIAP2L1,
BAK1, BANF1, BANK1, BANP, BAP1, BARD1, BARHL1, BASP1, BASP1-AS1, BATF, BATF3, BAX, BAZ1A, BAZ1A-AS1, BAZ1B, BAZ2A, BAZ2B, BBC3, BBIP1, BBLN, BBOF1, BBS1, BBS10, BBS12, BBS4,
BBS7, BBS7-DT, BBS9, BBX, BCAP29, BCAR1, BCAR3, BCAS2, BCAS3, BCAT1, BCAT2, BCCIP, BCDIN3D, BCKDHA, BCKDHB, BCL10, BCL2, BCL2A1, BCL2L1, BCL2L11, BCL2L12, BCL2L13, BCL2L14, BCL2L2, BCL2L2-PABPN1,
BCL3, BCL6, BCL6B, BCL7B, BCL7C, BCL9, BCL9L, BCLAF1, BCORL1, BCS1L, BDH1, BDNF-AS, BECN1, BEND3, BEND6, BET1L, BFAR, BFSP1, BFSP2, BHLHE40, BICD1, BICD2, BICDL1, BICRAL, BIN2,
BIN3, BIRC2, BIRC3, BIRC5, BIRC6, BISPR, BIVM, BKGD, BLCAP, BLK, BLMH, BLNK, BLOC1S1, BLOC1S2, BLOC1S3, BLOC1S5, BLOC1S5-TXNDC5, BLOC1S6, BLTP1, BLTP2, BLTP3A, BLTP3B, BLTP3B-DT, BLVRA, BLVRB,
BLZF1, BMAL1, BMF, BMP1, BMP2, BMP2K, BMP2K-DT, BMP8B, BMPR1A, BMPR2, BMS1, BMS1P1, BMS1P4, BMS1P4-AGAP5, BNIP1, BNIP2, BNIP3, BNIP3L, BNIP3P39, BOD1L1, BOLA1, BOLA2P3, BOLA3, BOLA3-DT, BOP1,
BORA, BORCS5, BORCS7, BORCS8, BPHL, BPNT1, BPTF, BRAF, BRAP, BRAT1, BRCA1, BRCA2, BRD1, BRD10, BRD2, BRD3, BRD3OS, BRD4, BRD8, BRD9, BRF1, BRF2, BRI3, BRI3BP, BRIX1,
BRK1, BRME1, BRMS1, BRMS1L, BROX, BRPF1, BRPF3, BRSK1, BRWD1, BSCL2, BSDC1, BSG, BST2, BTAF1, BTBD1, BTBD10, BTBD19, BTBD7, BTBD9, BTD, BTF3, BTF3L4, BTG1, BTG2, BTG2-DT,
BTG3, BTG3-AS1, BTK, BTLA, BTN2A1, BTN2A3P, BTN3A1, BTN3A3, BTNL12P, BTRC, BUB1, BUD13, BUD13-DT, BUD23, BUD31, BX284668.6, BX323046.1, BYSL, BZW1, BZW2, C10orf143, C10orf88, C10orf95-AS1, C11orf24, C11orf58,
C11orf68, C11orf71, C11orf91, C11orf98, C12orf42, C12orf43, C12orf57, C12orf60, C12orf74, C12orf76, C14orf119, C14orf93, C15orf40, C15orf61, C16orf46, C16orf54, C16orf86, C16orf95-DT, C17orf113, C17orf114, C17orf67, C17orf75, C18orf32, C19orf12, C19orf25,
C19orf38, C19orf44, C19orf47, C19orf48P, C19orf53, C19orf73, C1D, C1GALT1, C1orf122, C1orf159, C1orf174, C1orf216, C1orf220, C1orf35, C1orf50, C1orf52, C1orf53, C1orf56, C1orf74, C1QBP, C1QTNF6, C1R, C1RL, C1RL-AS1, C2,
C20orf204, C20orf96, C21orf58, C21orf91, C22orf23, C22orf39, C22orf42, C22orf46P, C2CD2, C2CD2L, C2CD3, C2CD4A, C2CD5, C2orf15, C2orf42, C2orf76, C2orf92, C3orf18, C3orf38, C3orf52, C3orf62, C4orf33, C4orf36, C4orf46, C5AR1,
C5orf15, C5orf22, C5orf24, C5orf34, C5orf47, C5orf63, C6orf120, C6orf52, C6orf62, C7orf25, C8G, C8orf33, C8orf44, C8orf76, C8orf88, C9orf163, C9orf43, C9orf78, C9orf85, CA11, CA13, CA5B, CA5BP1, CAAP1, CAB39,
CABIN1, CABLES1, CABLES2, CACNA1A, CACNA1D, CACNA1E, CACNA1G, CACNA1G-AS1, CACNA2D4, CACNB2, CACNB3, CACTIN, CACUL1, CACYBP, CAD, CADM1, CADM2, CAGE1, CALCOCO2, CALCRL, CALD1, CALHM2, CALM1, CALM2, CALM3,
CALR, CALR3, CALU, CAMK1D, CAMK1G, CAMK2D, CAMK2G, CAMK4, CAMKMT, CAMLG, CAMSAP1, CAMSAP2, CAMTA1, CAMTA2, CAND1, CANT1, CANX, CAP1, CAP1P2, CAPG, CAPN1, CAPN1-AS1, CAPN10, CAPN15, CAPN5,
CAPN7, CAPN8, CAPNS1, CAPRIN1, CAPRIN2, CAPS2, CAPZA1, CAPZA2, CAPZB, CARD16, CARD19, CARD8, CARD8-AS1, CARF, CARHSP1, CARHSP1-DT, CARMIL1, CARMIL2, CARNMT1, CARS1, CARS2, CASC3, CASD1, CASKIN2, CASP10,
CASP2, CASP3, CASP4, CASP6, CASP7, CASP8, CASP8AP2, CASP9, CAST, CASTOR1, CASTOR3P, CASZ1, CATIP-AS1, CATSPERD, CATSPERE, CATSPERG, CAV1, CBFA2T2, CBFA2T3, CBFB, CBL, CBLB, CBLL1, CBLN3, CBR1,
CBR4, CBX1, CBX3, CBX3P2, CBX4, CBX5, CBX6, CBX8, CBY2, CC2D1A, CC2D1B, CC2D2B, CCAR2, CCDC102A, CCDC102B, CCDC106, CCDC107, CCDC110, CCDC112, CCDC117, CCDC12, CCDC120, CCDC121, CCDC124, CCDC125,
CCDC127, CCDC13, CCDC134, CCDC136, CCDC137, CCDC138, CCDC14, CCDC148, CCDC15, CCDC157, CCDC159, CCDC163, CCDC167, CCDC171, CCDC174, CCDC18, CCDC191, CCDC24, CCDC25, CCDC28A, CCDC28A-AS1, CCDC28B, CCDC3, CCDC30, CCDC32,
CCDC38, CCDC40, CCDC42, CCDC43, CCDC47, CCDC57, CCDC59, CCDC6, CCDC61, CCDC62, CCDC66, CCDC69, CCDC7, CCDC71, CCDC71L, CCDC74A, CCDC77, CCDC82, CCDC83, CCDC85A, CCDC85C, CCDC86, CCDC87, CCDC88A, CCDC88B,
CCDC88C, CCDC9, CCDC90B, CCDC91, CCDC92, CCDC93, CCDC97, CCHCR1, CCL22, CCL3, CCL3L3, CCL4, CCL5, CCM2, CCNA2, CCNB1, CCNB1IP1, CCNB2, CCNC, CCND2, CCND3, CCNDBP1, CCNE1, CCNE2, CCNF,
CCNG1, CCNG2, CCNH, CCNI, CCNI2, CCNK, CCNL1, CCNL2, CCNT1, CCNT2, CCNY, CCNYL1, CCP110, CCR7, CCS, CCSAP, CCSER2, CCT2, CCT3, CCT4, CCT5, CCT6A, CCT6P1, CCT6P3, CCT7,
CCT8, CCZ1B, CCZ1P1, CD101-AS1, CD164, CD19, CD200, CD22, CD226, CD248, CD27-AS1, CD274, CD28, CD2AP, CD302, CD36, CD37, CD46, CD48, CD53, CD55, CD63, CD63-AS1, CD68, CD69,
CD70, CD72, CD74, CD79A, CD79B, CD81, CD82, CD83, CD86, CD99L2, CDADC1, CDAN1, CDC14A, CDC14B, CDC16, CDC20, CDC20-DT, CDC20B, CDC25A, CDC25B, CDC25C, CDC26, CDC27, CDC34, CDC37,
CDC37L1, CDC37L1-DT, CDC40, CDC42, CDC42BPB, CDC42EP3, CDC42EP4, CDC42P1, CDC42SE1, CDC42SE2, CDC45, CDC50A, CDC7, CDC73, CDCA2, CDCA3, CDCA4, CDCA7, CDCA7L, CDH13-AS2, CDH15, CDH24, CDHR2, CDIN1, CDIP1,
CDIPT, CDIPTOSP, CDK1, CDK10, CDK11A, CDK12, CDK13, CDK14, CDK16, CDK17, CDK18, CDK19, CDK2AP2, CDK4, CDK5, CDK5R1, CDK5R2, CDK5RAP1, CDK5RAP2, CDK5RAP3, CDK6, CDK6-AS1, CDK7, CDK9, CDKL3,
CDKN1A, CDKN2A, CDKN2B-AS1, CDKN2C, CDKN2D, CDKN3, CDNF, CDON, CDPF1, CDR2, CDR2-DT, CDS2, CDT1, CDV3, CDYL, CDYL-AS1, CEACAM1, CEACAM21, CEBPA, CEBPA-DT, CEBPG, CEBPZ, CEBPZOS, CELF1, CELSR3,
CEMIP2, CEMP1, CENATAC, CENPA, CENPBD1P, CENPC, CENPE, CENPF, CENPH, CENPI, CENPM, CENPN, CENPO, CENPP, CENPQ, CENPS, CENPS-CORT, CENPT, CENPU, CENPW, CENPX, CEP120, CEP128, CEP131, CEP135,
CEP152, CEP162, CEP164, CEP170, CEP19, CEP192, CEP20, CEP250, CEP290, CEP295, CEP350, CEP41, CEP43, CEP44, CEP57, CEP57L1, CEP63, CEP68, CEP70, CEP76, CEP83, CEP83-DT, CEP85, CEP85L, CEP89,
CEP95, CEP97, CEPT1, CERCAM, CERS4, CERS5, CERS6, CERT1, CES2, CETN3, CETN3-AS1, CFAP119, CFAP20, CFAP20DC, CFAP210, CFAP251, CFAP276, CFAP298, CFAP298-TCP10L, CFAP299, CFAP36, CFAP410, CFAP418, CFAP418-AS1, CFAP57,
CFAP61, CFAP68, CFAP69, CFAP69P1, CFAP70, CFAP73, CFAP92, CFAP96, CFAP97, CFDP1, CFL1, CFL1P1, CFL2, CFLAR, CFLAR-AS1, CGAS, CGB7, CGGBP1, CGRRF1, CHAC1, CHAF1A, CHAF1B, CHCHD1, CHCHD2, CHCHD3,
CHCHD4, CHCHD5, CHCHD7, CHCT1, CHD1, CHD1L, CHD2, CHD3, CHD4, CHD8, CHD9, CHDH, CHEK1, CHEK2, CHERP, CHFR, CHI3L2, CHIC1, CHIC2, CHILL1, CHKB, CHKB-CPT1B, CHKB-DT, CHLSN, CHML,
CHMP1A, CHMP1B, CHMP2A, CHMP2B, CHMP3, CHMP4A, CHMP4B, CHMP4C, CHMP6, CHMP7, CHORDC1, CHP1, CHPF, CHPF2, CHPT1, CHRM1-AS1, CHRNA5, CHST11, CHST14, CHST15, CHSY1, CHTF18, CHTF8, CHUK, CHURC1,
CHURC1-FNTB, CIAO1, CIAO2A, CIAO2B, CIAO3, CIAPIN1, CIB1, CIB2, CIC, CIDEC, CIDECP1, CIITA, CILK1, CIMAP1B, CIMIP5, CINP, CIP2A, CIPC, CIRBP, CIRBP-AS1, CIRSR, CISD1, CISD2, CISD3, CISH,
CITED2, CIZ1, CKAP2, CKAP2-DT, CKAP2L, CKLF, CKLF-CMTM1, CKMT2-AS1, CKS1B, CKS2, CLASP1, CLASP2, CLASRP, CLBA1, CLCN2, CLCN3, CLCN6, CLCN7, CLDN14, CLDN6, CLDND1, CLDND2, CLEC16A, CLEC17A, CLEC2B,
CLEC2D, CLEC4OP, CLEC7A, CLECL1P, CLHC1, CLIC1, CLIC4, CLIC6, CLINT1, CLIP2, CLK1, CLK2, CLK3, CLK4, CLN3, CLN6, CLN8, CLN8-AS1, CLNK, CLNS1A, CLOCK, CLP1, CLPB, CLPP, CLPTM1,
CLPTM1L, CLPX, CLSPN, CLSTN3, CLTA, CLTB, CLTC, CLTCL1, CLUH, CLUHP3, CMAS, CMC1, CMC2, CMIP, CMKLR1, CMPK1, CMPK2, CMTM6, CMTR1, CNBD2, CNBP, CNDP2, CNGA4, CNIH1, CNIH3,
CNIH4, CNN2, CNNM2, CNNM3, CNNM4, CNOT1, CNOT10, CNOT11, CNOT12, CNOT2, CNOT4, CNOT6, CNOT6L, CNOT7, CNOT8, CNOT9, CNP, CNPPD1, CNPY2, CNPY3, CNPY4, CNR1, CNR2, CNST, CNTD1,
CNTN2, CNTN4, CNTRL, CNTROB, COA1, COA3, COA4, COA5, COA6, COA6-AS1, COA7, COA8, COASY, COCH, COG1, COG2, COG3, COG4, COG5, COG6, COG7, COG8, COIL, COL13A1, COL16A1,
COL19A1, COL1A1, COL20A1, COL6A4P1, COL9A2, COLCA1, COLEC10, COLEC11, COLQ, COMMD1, COMMD10, COMMD2, COMMD3, COMMD3-BMI1, COMMD4, COMMD5, COMMD6, COMMD7, COMMD8, COMMD9, COMT, COMTD1, COP1, COPA, COPB1,
COPB2, COPB2-DT, COPE, COPG1, COPRS, COPS3, COPS4, COPS5P2, COPS6, COPS7A, COPS7B, COPS8, COPS8-DT, COPS9, COPZ1, COQ10A, COQ10B, COQ2, COQ3, COQ5, COQ6, COQ7, COQ7-DT, COQ8B, COQ9,
CORO1A, CORO1B, CORO1C, CORO7, CORO7-PAM16, COTL1, COX10, COX10-DT, COX11, COX14, COX15, COX16, COX17, COX18, COX19, COX20, COX4I1, COX5A, COX5B, COX6A1, COX6B1, COX6C, COX7A2, COX7A2L, COX7B,
COX7C, COX7CP3, COXFA4, CP, CPA2, CPAMD8, CPAP, CPB2-AS1, CPEB2, CPEB2-DT, CPEB4, CPLANE1, CPLANE2, CPLX2, CPNE1, CPNE8, CPQ, CPS1, CPSF1, CPSF2, CPSF3, CPSF4, CPSF6, CPSF7, CPT2,
CR2, CR559946.1, CR936218.1, CRACD, CRACR2A, CRADD, CRAMP1, CRAT, CRCP, CREB1, CREB3L4, CREB5, CREBBP, CREBRF, CREBZF, CREG1, CRELD1, CRELD2, CREM, CRIP1, CRK, CRLF1, CRLF2, CRLS1, CROCCP2,
CROCCP3, CROT, CRTAP, CRTC1, CRTC2, CRTC3, CRTC3-AS1, CRY2, CRYBB2, CRYL1, CRYZ, CRYZL1, CS, CSAD, CSDE1, CSE1L-DT, CSF1, CSF2RB, CSF3R, CSGALNACT2, CSGALNACT2-DT, CSHL1, CSK, CSKMT, CSMD2,
CSNK1A1, CSNK1D, CSNK1E, CSNK1G1, CSNK1G2, CSNK1G3, CSNK2A1, CSNK2B, CSRNP1, CSRNP2, CSRP1, CSRP1-AS1, CSRP2, CST9, CSTB, CSTF1, CSTF2T, CSTPP1, CT62, CT66, CT75, CTBP1, CTBP1-DT, CTBS, CTC1,
CTCF, CTDNEP1, CTDP1, CTDP1-DT, CTDSP1, CTDSP2, CTDSPL2, CTH, CTHRC1, CTNNAL1, CTNNB1, CTNNBIP1, CTNS, CTPS1, CTPS2, CTR9, CTSA, CTSB, CTSC, CTSD, CTSH, CTSS, CTSZ, CTTN, CTTNBP2NL,
CTU1, CTU2, CUEDC1, CUEDC2, CUL2, CUL3, CUL4A, CUL4B, CUL5, CUL7, CUL9, CUTA, CUTALP, CUTC, CUX1, CWC22, CWF19L1, CWF19L2, CXCL3, CXCR3, CXCR4, CXCR5, CXorf58, CXXC1, CXXC4,
CXXC4-AS1, CXXC5, CYB561, CYB561A3, CYB561D1, CYB561D2, CYB5A, CYB5B, CYB5D1, CYB5D2, CYB5R1, CYB5R3, CYB5R4, CYB5R5, CYBA, CYBC1, CYBRD1, CYCS, CYFIP1, CYFIP2, CYLD, CYP1B1, CYP20A1, CYP27A1, CYP27B1,
CYP2E1, CYP2J2, CYP2R1, CYP46A1, CYP4F44P, CYP4V2, CYP51A1, CYP51A1-AS1, CYREN, CYRIA, CYRIB, CYSRT1, CYTH1, CYTH2, CYTIP, CZIB, CZIB-DT, D2HGDH, DAAM1, DAB1, DAD1, DAG1, DAGLB, DALRD3, DANCR,
DAP, DAP-DT, DAP3, DAPK3, DAPP1, DARS1-AS1, DAXX, DAZAP2, DAZL, DBF4, DBF4B, DBI, DBIL5P, DBNL, DBP, DBR1, DCAF11, DCAF12, DCAF13, DCAF15, DCAF16, DCAF17, DCAF4, DCAF5, DCAF6,
DCAF7, DCAF8, DCAKD, DCBLD2, DCDC1, DCK, DCLRE1A, DCLRE1B, DCP1A, DCP2, DCPH1, DCTD, DCTN1, DCTN2, DCTN3, DCTN4, DCTN5, DCTN6, DCTN6-DT, DCTPP1, DCUN1D1, DCUN1D2, DCUN1D3, DCUN1D4, DCUN1D5,
DCXR, DCXR-DT, DDAH2, DDB1, DDB2, DDHD1, DDHD1-DT, DDHD2, DDI2, DDIAS, DDIT3, DDIT4, DDIT4-AS1, DDOST, DDR1, DDR2, DDX1, DDX10, DDX11, DDX11-AS1, DDX17, DDX18, DDX19A, DDX19A-DT, DDX19B,
DDX21, DDX24, DDX25, DDX27, DDX31, DDX39A, DDX39B, DDX39B-AS1, DDX3X, DDX41, DDX42, DDX46, DDX47, DDX49, DDX5, DDX51, DDX52, DDX54, DDX55, DDX56, DDX59, DDX6, DDX60, DEAF1, DECR1,
DECR2, DEDD, DEDD2, DEF6, DEGS1, DEK, DELE1, DENND10, DENND11, DENND1C, DENND2B, DENND2C, DENND2D, DENND3, DENND3-AS1, DENND4A, DENND4B, DENND4C, DENND5B, DENND5B-AS1, DENND6A, DENND6A-DT, DENND6B, DENR, DEPDC1,
DEPDC1B, DEPDC4, DEPDC5, DEPDC7, DEPP1, DEPTOR, DERA, DERL1, DERL2, DERL3, DESI1, DESI2, DET1, DEXI, DFFA, DGAT1, DGAT2, DGCR2, DGCR8, DGKA, DGKD, DGKE, DGKG, DGKI, DGKQ,
DGKZ, DGLUCY, DGUOK, DHCR24, DHCR7, DHCR7-DT, DHDDS, DHFR, DHODH, DHPS, DHRS1, DHRS11, DHRS12, DHRS13, DHRS3, DHRS4-AS1, DHRS7, DHRS7B, DHTKD1, DHX15, DHX16, DHX29, DHX30, DHX34, DHX35,
DHX36, DHX37, DHX38, DHX40, DHX58, DHX9, DIABLO, DIAPH1, DIAPH1-AS1, DIAPH3, DIMT1, DIO2, DIP2A, DIP2B, DIPK2A, DIS3, DIS3L, DIS3L-AS1, DIS3L2, DIXDC1, DLAT, DLD, DLEC1, DLEU2, DLG1,
DLG2, DLG4, DLGAP1, DLGAP4, DLGAP4-AS1, DLL1, DLL4, DLST, DLX2, DLX2-DT, DMAC2, DMAC2L, DMAP1, DMC1, DMD, DMGDH, DMPK, DMTF1, DMTF1-AS1, DMWD, DMXL1, DMXL2, DNA2, DNAAF1, DNAAF10,
DNAAF11, DNAAF19, DNAAF3, DNAAF8, DNAAF9, DNAH10, DNAH3, DNAH7, DNAI1, DNAI4, DNAI7, DNAJA1, DNAJA2, DNAJA2-DT, DNAJA3, DNAJB1, DNAJB11, DNAJB12, DNAJB2, DNAJB4, DNAJB6, DNAJB9, DNAJC10, DNAJC13, DNAJC16,
DNAJC17, DNAJC18, DNAJC19, DNAJC24, DNAJC25, DNAJC25-GNG10, DNAJC27, DNAJC27-AS1, DNAJC28, DNAJC3, DNAJC3-DT, DNAJC30, DNAJC5, DNAJC8, DNAJC9-AS1, DNAL1, DNASE1, DNASE1L3, DNASE2, DNLZ, DNM1, DNM1L, DNM2, DNM3, DNMBP,
DNMT1, DNMT3A, DNMT3B, DNPEP, DNPEP-AS1, DNPH1, DNTTIP2, DOC2B, DOCK10, DOCK11, DOCK2, DOCK4, DOCK6, DOCK8, DOCK9, DOHH, DOK1, DOK2, DOK3, DOK4, DOLK, DOLPP1, DONSON, DOP1A, DORIP1,
DOT1L, DPAGT1, DPCD, DPF2, DPH1, DPH2, DPH3, DPH5, DPH5-DT, DPH7, DPM1, DPM3, DPP3, DPP4, DPP7, DPP8, DPP9, DPY19L2, DPY19L2P2, DPY19L3, DPY19L3-DT, DPY19L4, DPY30, DPYD, DPYSL2,
DR1, DRAM1, DRAM2, DRAP1, DRC10, DRC12, DRC2, DRC3, DRC4, DRC8, DRC9, DRG1, DRG2, DROSHA, DSCAML1, DSCC1, DSCR9, DSE, DSN1, DST, DSTN, DSTYK, DTD1, DTD2, DTL,
DTNB, DTNBP1, DTWD1, DTWD2, DTX1, DTX3, DTX3L, DTX4, DTYMK, DUS1L, DUS2, DUS3L, DUS4L, DUSP1, DUSP10, DUSP11, DUSP12, DUSP14, DUSP16, DUSP18, DUSP2, DUSP22, DUSP28, DUSP3, DUSP4,
DUSP5, DUSP7, DUSP8, DUT, DUT-AS1, DVL1, DVL2, DVL3, DXO, DYM, DYM-AS1, DYNC1H1, DYNC1I2, DYNC1LI2, DYNC1LI2-DT, DYNLL1, DYNLL2-DT, DYNLRB1, DYNLRB2, DYNLT1, DYNLT2, DYNLT2B, DYNLT3, DYRK1A, DYRK1B,
DYRK2, DYRK4, DZANK1, DZIP3, E2F1, E2F2, E2F3, E2F5, E2F7, E4F1, EAF1, EAF2, EAPP, EARS2, EBAG9, EBF1, EBI3, EBLN3P, EBNA1BP2, EBP, EBPL, ECD, ECE1, ECE2, ECH1,
ECHDC1, ECHDC2, ECHDC3, ECHS1, ECI1, ECI2, ECI2-DT, ECPAS, ECSIT, ECT2, EDC3, EDC4, EDEM1, EDEM3, EDF1, EDN1, EDRF1, EDRF1-DT, EEA1, EED, EEF1A1, EEF1A1P23, EEF1AKMT1, EEF1AKMT2, EEF1AKMT3,
EEF1D, EEF1G, EEF2, EEF2K, EEF2KMT, EEFSEC, EEIG2, EFCAB14, EFCAB6, EFCAB6-DT, EFCAB7, EFEMP2, EFHC1, EFHD2, EFNA3, EFNA4, EFNA4-EFNA3, EFNA5, EFNB2, EFR3A, EFTUD2, EGLN2, EGLN3, EGR1, EGR2,
EGR3, EGR4, EHBP1, EHBP1L1, EHD1, EHF, EHHADH, EHMT1, EHMT2, EI24, EID2B, EIF1, EIF1AD, EIF1AX, EIF1B, EIF2A, EIF2AK1, EIF2AK2, EIF2AK3, EIF2AK3-DT, EIF2AK4, EIF2B1, EIF2B2, EIF2B3, EIF2B4,
EIF2B5, EIF2D, EIF2S1, EIF2S2, EIF2S3, EIF3A, EIF3B, EIF3D, EIF3E, EIF3F, EIF3G, EIF3H, EIF3J, EIF3J-DT, EIF3K, EIF3L, EIF4A1, EIF4A2, EIF4A3, EIF4B, EIF4E, EIF4E2, EIF4EBP1, EIF4EBP2, EIF4EBP3,
EIF4ENIF1, EIF4G1, EIF4G2, EIF4G3, EIF5, EIF5A, EIF5A2, EIF5B, EIF6, EIPR1, ELAC1, ELAC2, ELAPOR1, ELAPOR2, ELAVL1, ELF1, ELF2, ELK1, ELK3, ELK4, ELL, ELL2, ELL3, ELMO1, ELMO2,
ELMOD2, ELMOD3, ELOA, ELOA-AS1, ELOB, ELOC, ELOVL1, ELOVL2, ELOVL2-AS1, ELP1, ELP2, ELP3, ELP4, ELP5, ELP6, EMBP1, EMC1, EMC1-AS1, EMC10, EMC2, EMC3, EMC4, EMC7, EMC8, EMC9,
EME1, EME2, EMG1, EMG1-1, EMILIN2, EML2, EML2-AS1, EML4, EML6, EMP3, EMSY, EMSY-DT, ENC1, ENDOD1, ENDOG, ENGASE, ENKD1, ENO1, ENO2, ENO3, ENOPH1, ENOX2, ENPP1, ENPP3, ENPP4,
ENSA, ENSG00000004866, ENSG00000064489, ENSG00000100101, ENSG00000105793, ENSG00000111780, ENSG00000111850, ENSG00000115239, ENSG00000118976, ENSG00000120709, ENSG00000124224, ENSG00000124593, ENSG00000130703, ENSG00000132832, ENSG00000133961, ENSG00000139323, ENSG00000140650, ENSG00000141858, ENSG00000141979, ENSG00000144455, ENSG00000144785, ENSG00000145391, ENSG00000145979, ENSG00000148362, ENSG00000149557,
ENSG00000150526, ENSG00000151327, ENSG00000152926, ENSG00000154874, ENSG00000156273, ENSG00000158169, ENSG00000159239, ENSG00000163156, ENSG00000163602, ENSG00000164053, ENSG00000166272, ENSG00000166848, ENSG00000167774, ENSG00000167807, ENSG00000168852, ENSG00000169093, ENSG00000170919, ENSG00000171570, ENSG00000173366, ENSG00000176124, ENSG00000176222, ENSG00000176700, ENSG00000176912, ENSG00000176933, ENSG00000177337,
ENSG00000178636, ENSG00000178734, ENSG00000178882, ENSG00000179082, ENSG00000180385, ENSG00000180610, ENSG00000181222, ENSG00000182109, ENSG00000182621, ENSG00000183308, ENSG00000184220, ENSG00000186184, ENSG00000186301, ENSG00000186448, ENSG00000186854, ENSG00000188002, ENSG00000188185, ENSG00000188223, ENSG00000188280, ENSG00000196096, ENSG00000196295, ENSG00000196605, ENSG00000196741, ENSG00000196826, ENSG00000197099
